Organism: Mus musculus
Source: MSigDB 2026.2.Mm, Mammalian Phenotype Ontology

Members (18):
Cxcl10, Sting1, Cgas, Samhd1, Mst1r, H2-Ob, Apobec3, Ifi207, Ddit3, Xpr1, Nfe2, Zfp639, Samd9l, Gab2, Cxcr4, Ccr5, Grb2, Bst2

Gene set: MP_ABNORMAL_SUSCEPTIBILITY_TO_ORTERVIRALES_INFECTION
any anomaly in the likelihood that an organism will develop ill effects from infection with a reverse-transcribing virus (defined by expression of a viral reverse transcriptases) or from components of or toxins produced by a virus from this Order
Exact source: MP:0020918
